GO term: heparan sulfate binding
Species: Macaca mulatta
Database: Gene Ontology annotations
Description: Binding to heparan sulfate.
Identifier: GO:1904399
Parent terms: is a glycosaminoglycan binding; is a carboxylic acid binding; is a sulfur compound binding
Aspect: molecular function
Evidence codes: IEA electronic annotation; ISS sequence or structural similarity

Genes annotated directly (1):
- PPIA (peptidylprolyl isomerase A): enables, IEA; ISS

Genes annotated directly: enables, IEA (5):
GFRA2, MDK, FURIN, NRTN, TNFRSF11B
